# 16849537-SuppTable2

Organism: Homo sapiens
Source: Harmonizome dataset GeneSigDB Published Gene Signatures
Set type: PubMedID
Association: gene-PubMedID associations by PubMedID of publication reporting gene signature
Measurement: association by data aggregation

Genes (508):
ABAT, ABCG1, ACO1, ACOT7, ACOT9, ACYP1, ADA, ADAM10, ADGRA2, ADGRE5, ADGRL1, ADK, ADRA2A, ADRA2C, AGTPBP1, AKIP1, AKT3, AKTIP, ALK, AMPD2, AMZ2, ANK2, ANKRD17, ANKS1A, AP5M1,
APLP2, ARHGAP25, ARHGAP26, ARHGAP6, ARHGEF2, ARHGEF4, ARHGEF40, ARL3, ARPP19, ASAP3, ASCC3, ASRGL1, ASS1, ASTN2, B3GAT1, BBIP1, BCL11A, BCL2L13, BLCAP, BMERB1, BMP1, BMP4, BMP5, BOP1, BRINP1,
BST2, C14orf132, C1orf54, CAAP1, CACNA1G, CAMSAP1, CAPN6, CCDC25, CCND1, CCNH, CD248, CD47, CDC14B, CDC42EP3, CDC42EP4, CDH13, CDH3, CDK14, CDK2AP1, CDS2, CDYL, CELA2B, CEP104, CEP68, CHD7,
CHMP7, CHRNB3, CHST8, CITED1, CLASP2, CLCN3, CLCN5, CLIP1, CNNM4, CNR1, COBL, COG2, COL18A1, COL5A2, COLEC12, COQ8A, COQ9, COX7A1, CPD, CPM, CRABP2, CREB3L1, CRIP2, CRMP1, CRTAP,
CSRNP2, CSRNP3, CTBP2, CTDSPL, CUL3, CYB561, CYP26B1, DAG1, DAPK1, DCX, DDR1, DENND2A, DET1, DHFR, DIO2, DIPK1A, DISC1, DIXDC1, DLC1, DLGAP2, DLK2, DNASE1L1, DNMBP, DOCK9, DOK1,
DRC9, DST, DTWD1, DUSP4, DUSP7, DZIP3, ECHS1, EDN3, EEF1D, EFEMP2, EFHD2, EGFR, EHD1, EIF1AX, EIF4EBP1, ELMO1, ELOVL2, EMC9, EMILIN1, EMP3, ENDOG, ENO3, EPHB3, EPHB4, ERBB2,
ERF, ERI2, ERP44, EVA1B, EXOSC4, EXT1, EYA2, FABP5P11, FAM110B, FAN1, FAT4, FBLN1, FBN2, FBXL5, FBXO9, FGFR2, FGFR4, FHIP2B, FKBP11, FNDC3B, FOXF1, FOXO1, FRMPD1, FRY, FRYL,
FTO, FZD4, FZD7, GADD45A, GADD45G, GALNT2, GAREM1, GAS2, GCA, GFUS, GGNBP2, GLT8D2, GMIP, GMPPA, GNB1, GNE, GOSR1, GOT2, GPAA1, GPC4, GREM1, GSTM1, GULP1, GYPC, HCCS,
HDAC5, HERC2, HEY1, HIF3A, HMGA2, HMGN4, HOXA10, HOXC10, HOXC11, HOXC6, HPRT1, HSBP1, HSF2, IER2, IFT81, IGF2BP2, IL4R, INPP4B, ISCA1, ISLR, ITM2A, ITM2C, JAKMIP2, JARID2, KANK1,
KATNIP, KAZALD1, KAZN, KCND3, KCNN3, KCTD12, KDM4C, KHNYN, KIF1B, KLF7, LAMA2, LHX6, LINC00588, LIPG, LMO4, LPAR1, LPAR2, LRRFIP2, LTBP4, LY6E, MAGI2, MAMLD1, MAN1C1, MAP1LC3B, MAPK6,
MAPKAPK3, MARCHF3, MDC1, MED13L, MEGF9, MEOX1, MET, MFAP2, MFAP4, MGAT1, MICAL1, MINDY2, MIR601, MLH3, MMP2, MMUT, MNAT1, MORC4, MREG, MSRB1, MTMR4, MXRA7, MYB, MYCN, MYF5,
MYLIP, MYO18A, MYO1E, MYOD1, MYOG, NAV3, NBN, NCOA1, NCOA2, NELL1, NET1, NF1, NHLH1, NIBAN1, NKAIN1, NLGN4X, NMRK1, NNAT, NNT, NOAZFP, NOTCH1, NPC1, NPEPPS, NR0B1, NRCAM,
NRN1, NRTN, NRXN2, NTRK3, NUAK1, NUDT11, NYNRIN, OAT, OBSL1, OCA2, OLFML1, OLFML2B, OLFML3, OLIG2, OPLAH, P3H3, P3H4, PAFAH1B1, PAIP1, PAK3, PARP1, PARVA, PAX2, PAX5, PBK,
PCMT1, PCNT, PCSK6, PDGFRL, PDZRN3, PEBP1, PGBD5, PGRMC1, PIAS1, PIGN, PIMREG, PIPOX, PITRM1, PKP4, PLAG1, PLBD1, PLK2, PLPP1, PLPP3, PMP22, PODXL, POLG2, POPDC3, POR, POU4F1,
PPM1H, PPP3CA, PRAME, PRKAR2B, PRKX, PRMT2, PRR16, PRRC2B, PSD3, PSMB2, PSME1, PTBP2, PTGER4, PTH1R, PTN, PTP4A3, PTPN13, PTPRD, PTPRF, PVALB, QDPR, RAB28, RAB32, RANGRF, RAP1GAP2,
RAPGEF4, RASSF4, RBM8A, RBMS3, RBPJ, REEP4, RGL1, RGS10, RGS17, RHBDF1, RHOG, RIPOR2, RNF11, RNF111, RNF38, RNF5P1, RNGTT, ROGDI, RRAGA, RRAGD, RRBP1, RYR3, S1PR1, SAMD4A, SATB2,
SCAMP1, SCARA3, SDC1, SEL1L3, SEMA3B, SEMA5A, SERPINH1, SESN1, SGMS1, SGPL1, SH3BP5, SH3GLB1, SHOC2, SIGIRR, SLC1A3, SLC1A5, SLC24A3, SLC27A6, SLC30A9, SLC38A1, SLC39A14, SLC39A4, SLC43A3, SLC46A3, SLC52A2,
SLC9A6, SMARCA5, SMCO4, SMPDL3A, SNAI1, SNCAIP, SOBP, SORBS3, SOS2, SOSTDC1, SPATS2L, SPIN2A, SPINT2, SRSF4, STC2, STEAP1, STX7, SUN2, SYN2, SYNCRIP, SYNE2, TAGLN3, TBC1D9, TBCA, TBCD,
TEFM, TEX14, TEX2, TFAP2A, TFAP2B, TFF3, THUMPD1, TLK2, TMEM120B, TMEM131L, TMEM260, TMEM45A, TMEM47, TNFAIP1, TNFRSF1A, TOM1L1, TOPORS, TOX3, TP63, TPBG, TRAPPC9, TRIB2, TRIL, TRIM36, TRIM37,
TRIP10, TRIP6, TRPS1, TRPV1, TSC22D2, TSKU, TSPAN3, TSPAN9, TSPYL4, TSSC4, TSTD2, TTC19, TULP4, TXNIP, UBR2, USP12, VIPR2, WARS1, WASHC3, WLS, WNT11, WSCD1, WWOX, ZBTB18, ZCCHC14,
ZFHX4, ZFP36L2, ZIC1, ZIM2, ZNF16, ZNF248, ZNF43, ZNF91

Study: PMID:16849537
Link: http://genesigdb.org/genesigdb/signaturedetail.jsp?signatureId=16849537-SuppTable2
